Organism: Homo sapiens
Source: Probes & Drugs

Targets (15):
- CDK4 (cyclin dependent kinase 4): biochemical pActivity 8.07
- CSNK2A1 (casein kinase 2 alpha 1): biochemical pActivity 7.86
- DDR1 (discoidin domain receptor tyrosine kinase 1): biochemical pActivity 8.36
- EPHB1 (EPH receptor B1): biochemical pActivity 7.53
- FES (FES proto-oncogene, tyrosine kinase): biochemical pActivity 8.31
- FYN (FYN proto-oncogene, Src family tyrosine kinase): biochemical pActivity 8.11
- JAK1 (Janus kinase 1): biochemical pActivity 8.74
- JAK3 (Janus kinase 3): biochemical pActivity 8.49
- KCNH2 (potassium voltage-gated channel subfamily H member 2): biochemical pActivity 5.57
- LCK (LCK proto-oncogene, Src family tyrosine kinase): biochemical pActivity 8.11
- PTK2 (protein tyrosine kinase 2): inhibitor; biochemical pActivity 8.15
- RET (ret proto-oncogene): biochemical pActivity 8.54
- ROS1 (ROS proto-oncogene 1, receptor tyrosine kinase): biochemical pActivity 7.66
- SRC (SRC proto-oncogene, non-receptor tyrosine kinase): biochemical pActivity 8.47
- TYK2 (tyrosine kinase 2): biochemical pActivity 8.37

Compound: YHJ1039
